Organism: Homo sapiens
Source: Human Phenotype Ontology gene annotations

Genes with this phenotype in their diseases (64):
- CITED2 (Cbp/p300 interacting transactivator with ED-rich tail 2): Atrial septal defect, ostium secundum type (ORPHA:99103, very rare)
- GATA4 (GATA binding protein 4): Atrial septal defect, ostium secundum type (ORPHA:99103, very rare)
- ENG (endoglin): Hereditary hemorrhagic telangiectasia (ORPHA:774, occasional); telangiectasia, hereditary hemorrhagic, type 1 (OMIM:187300); Familial cerebral saccular aneurysm (ORPHA:231160, frequent)
- MYLK (myosin light chain kinase): Familial thoracic aortic aneurysm and aortic dissection (ORPHA:91387, occasional)
- MFAP5 (microfibril associated protein 5): Familial thoracic aortic aneurysm and aortic dissection (ORPHA:91387, occasional)
- FOXE3 (forkhead box E3): Familial thoracic aortic aneurysm and aortic dissection (ORPHA:91387, occasional)
- JAK2 (Janus kinase 2): Familial thrombocytosis (ORPHA:71493, frequent); Essential thrombocythemia (ORPHA:3318, occasional)
- ENPP1 (ectonucleotide pyrophosphatase/phosphodiesterase 1): Generalized arterial calcification of infancy (ORPHA:51608, very rare); Pseudoxanthoma elasticum (ORPHA:758, occasional)
- KRAS (KRas proto-oncogene, GTPase): oculoectodermal syndrome (OMIM:600268)
- MYBPC3 (myosin binding protein C3): hypertrophic cardiomyopathy 4 (OMIM:115197)
- SMAD2 (SMAD family member 2): Familial thoracic aortic aneurysm and aortic dissection (ORPHA:91387, occasional)
- ZMPSTE24 (zinc metallopeptidase STE24): Hutchinson-Gilford progeria syndrome (ORPHA:740, occasional)
- TLL1 (tolloid like 1): Atrial septal defect, ostium secundum type (ORPHA:99103, very rare)
- GDF2 (growth differentiation factor 2): Hereditary hemorrhagic telangiectasia (ORPHA:774, occasional)
- ANGPTL6 (angiopoietin like 6): Familial cerebral saccular aneurysm (ORPHA:231160, frequent)
- MYH6 (myosin heavy chain 6): Atrial septal defect, ostium secundum type (ORPHA:99103, very rare)
- TGFB3 (transforming growth factor beta 3): Familial thoracic aortic aneurysm and aortic dissection (ORPHA:91387, occasional)
- ABCC6 (ATP binding cassette subfamily C member 6): Generalized arterial calcification of infancy (ORPHA:51608, very rare); Pseudoxanthoma elasticum (ORPHA:758, occasional)
- HEY2 (hes related family bHLH transcription factor with YRPW motif 2): Familial thoracic aortic aneurysm and aortic dissection (ORPHA:91387, occasional)
- SON (SON DNA and RNA binding protein): ZTTK syndrome (ORPHA:500150, occasional)
- TGFB2 (transforming growth factor beta 2): Familial thoracic aortic aneurysm and aortic dissection (ORPHA:91387, occasional)
- COL3A1 (collagen type III alpha 1 chain): Familial cerebral saccular aneurysm (ORPHA:231160, frequent)
- IL12B (interleukin 12B): Takayasu arteritis (ORPHA:3287, occasional)
- TP53 (tumor protein p53): Essential thrombocythemia (ORPHA:3318, occasional)
- THSD1 (thrombospondin type 1 domain containing 1): Familial cerebral saccular aneurysm (ORPHA:231160, frequent)
- TRIM63 (tripartite motif containing 63): hypertrophic cardiomyopathy 31 (OMIM:621270, 1/1)
- MLX (MAX dimerization protein MLX): Takayasu arteritis (ORPHA:3287, occasional)
- TET2 (tet methylcytosine dioxygenase 2): Essential thrombocythemia (ORPHA:3318, occasional)
- TGFBR1 (transforming growth factor beta receptor 1): Familial thoracic aortic aneurysm and aortic dissection (ORPHA:91387, occasional)
- NOTCH3 (notch receptor 3): CADASIL (ORPHA:136, frequent); autosomal recessive cerebral arteriopathy with subcortical infarcts and leukoencephalopathy 1 (OMIM:621295, 3/19)
- TGFBR2 (transforming growth factor beta receptor 2): Familial thoracic aortic aneurysm and aortic dissection (ORPHA:91387, occasional)
- ANO1 (anoctamin 1): moyamoya disease 7 (OMIM:620687)
- THSD4 (thrombospondin type 1 domain containing 4): Familial thoracic aortic aneurysm and aortic dissection (ORPHA:91387, occasional)
- CALR (calreticulin): Essential thrombocythemia (ORPHA:3318, occasional)
- EFEMP2 (EGF-like fibulin extracellular matrix protein 2): Familial thoracic aortic aneurysm and aortic dissection (ORPHA:91387, occasional)
- ACTB (actin beta): Baraitser-Winter cerebrofrontofacial syndrome (ORPHA:2995, occasional)
- HLA-B (major histocompatibility complex, class I, B): Takayasu arteritis (ORPHA:3287, occasional)
- GLA (galactosidase alpha): Fabry disease (OMIM:301500, 46/754); Fabry disease (ORPHA:324, very frequent)
- TGFBR3 (transforming growth factor beta receptor 3): Familial cerebral saccular aneurysm (ORPHA:231160, frequent)
- ADA2 (adenosine deaminase 2): Sneddon syndrome (ORPHA:820, frequent)
- SMAD4 (SMAD family member 4): Hereditary hemorrhagic telangiectasia (ORPHA:774, occasional); Familial thoracic aortic aneurysm and aortic dissection (ORPHA:91387, occasional)
- LMNA (lamin A/C): Hutchinson-Gilford progeria syndrome (ORPHA:740, occasional)
- PRKG1 (protein kinase cGMP-dependent 1): Familial thoracic aortic aneurysm and aortic dissection (ORPHA:91387, occasional)
- FBN1 (fibrillin 1): Familial thoracic aortic aneurysm and aortic dissection (ORPHA:91387, occasional)
- ACVRL1 (activin A receptor like type 1): telangiectasia, hereditary hemorrhagic, type 2 (OMIM:600376); Hereditary hemorrhagic telangiectasia (ORPHA:774, occasional)
- GATA6 (GATA binding protein 6): Atrial septal defect, ostium secundum type (ORPHA:99103, very rare)
- MPL (MPL proto-oncogene, thrombopoietin receptor): Familial thrombocytosis (ORPHA:71493, frequent); Essential thrombocythemia (ORPHA:3318, occasional)
- TBX20 (T-box transcription factor 20): Atrial septal defect, ostium secundum type (ORPHA:99103, very rare)
- MAT2A (methionine adenosyltransferase 2A): Familial thoracic aortic aneurysm and aortic dissection (ORPHA:91387, occasional)
- NOS3 (nitric oxide synthase 3): Moyamoya Disease 8 (OMIM:621469, 1/2)
- SMAD3 (SMAD family member 3): Familial thoracic aortic aneurysm and aortic dissection (ORPHA:91387, occasional)
- ACTA2 (actin alpha 2, smooth muscle): Familial thoracic aortic aneurysm and aortic dissection (ORPHA:91387, occasional)
- SMARCAL1 (SNF2 related chromatin remodeling annealing helicase 1): Schimke immuno-osseous dysplasia (ORPHA:1830, occasional); Schimke immuno-osseous dysplasia (OMIM:242900, 2/2)
- HTRA1 (HtrA serine peptidase 1): cerebral arteriopathy, autosomal recessive, with subcortical infarcts and leukoencephalopathy 2 (OMIM:600142, 1/1); cerebral arteriopathy, autosomal dominant, with subcortical infarcts and leukoencephalopathy, type 2 (OMIM:616779, 6/11)
- MYH11 (myosin heavy chain 11): Familial thoracic aortic aneurysm and aortic dissection (ORPHA:91387, occasional)
- THPO (thrombopoietin): Familial thrombocytosis (ORPHA:71493, frequent)
- ACTG1 (actin gamma 1): Baraitser-Winter cerebrofrontofacial syndrome (ORPHA:2995, occasional)
- LOX (lysyl oxidase): Familial thoracic aortic aneurysm and aortic dissection (ORPHA:91387, occasional)
- RNF213 (ring finger protein 213): Moyamoya disease 2 (OMIM:607151)
- ACTC1 (actin alpha cardiac muscle 1): Atrial septal defect, ostium secundum type (ORPHA:99103, very rare)
- ADAMTS13 (ADAM metallopeptidase with thrombospondin type 1 motif 13): congenital thrombotic thrombocytopenic purpura (OMIM:274150, 12/120)
- SH2B3 (SH2B adaptor protein 3): Essential thrombocythemia (ORPHA:3318, occasional)
- ELN (elastin): Familial thoracic aortic aneurysm and aortic dissection (ORPHA:91387, occasional)
- NKX2-5 (NK2 homeobox 5): Atrial septal defect, ostium secundum type (ORPHA:99103, very rare)

Genes in whose patients this phenotype was looked for and not seen (1):
- SMAD2 : Loeys-Dietz syndrome 6 (OMIM:619656, 0/6)

Phenotype: Transient ischemic attack
Identifier: HP:0002326
Synonyms: Mini stroke; TIA; Transient ischaemic attack; Transient ischaemic attacks; Transient ischemic attacks
Parent terms: is a Stroke; is a Cerebral ischemia
